# L34079.4

Organism: Homo sapiens
Source: miEAA, NPInter mature

microRNAs (3):
hsa-miR-362-5p, hsa-miR-500b-5p, hsa-miR-339-5p
